# Atypical hemolytic uremic syndrome with complement gene abnormality

Organism: Homo sapiens
Source: Orphanet rare diseases and associated genes

Associated genes (6):
- CFH (complement factor H): disease-causing germline mutation(s), PMID:20301541
- CD46 (CD46 molecule): disease-causing germline mutation(s), PMID:20301541
- C3 (complement C3): disease-causing germline mutation(s), PMID:20301541
- CFB (complement factor B): disease-causing germline mutation(s), PMID:20301541
- THBD (thrombomodulin): candidate gene tested, (not yet assessed) PMID:20301541
- CFI (complement factor I): disease-causing germline mutation(s), PMID:20301541

Identifier: ORPHA:544472
Parent terms: is a Atypical hemolytic uremic syndrome
